Organism: Mus musculus
Source: Alliance of Genome Resources disease annotations
Evidence codes: IEA electronic annotation

Associated genes (1):
- Cxcr2 (C-X-C motif chemokine receptor 2): implicated via orthology, IEA based on CXCR2 (Hsa)

Disease: severe congenital neutropenia 13
A severe congenital neutropenia that is characterized by early-childhood onset of recurrent oral, skin, and respiratory infections associated with peripheral neutropenia that has material basis in homozygous or compound heterozygous mutation in the CXCR2 gene on chromosome 2q35.
Identifier: DOID:0060973
Synonyms: CXCR2-RELATED CONDITION; SCN13; warts, hypogammaglobulinemia, infections, and myelokathexis syndrome 2; WHIMS2; WHIM syndrome 2
Parent terms: is a severe congenital neutropenia; is a autosomal recessive disease
